ventricular septum development
Bos taurus, Gene Ontology annotations

The progression of the ventricular septum over time from its formation to the mature structure.

Identifier: GO:0003281
Synonyms: interventricular septum development
Parent terms: is a cardiac septum development; part of cardiac ventricle development
Child terms with annotated genes: ventricular septum morphogenesis (14)
Aspect: biological process
Evidence codes: IEA electronic annotation; ISS sequence or structural similarity

Genes annotated directly (1):
- GATA3 (GATA binding protein 3): involved in, ISS

Genes annotated directly: involved in, IEA (5):
- GATA4 (GATA binding protein 4)
- GJA5 (gap junction protein alpha 5)
- HES1 (hes family bHLH transcription factor 1)
- STRA6 (signaling receptor and transporter of retinol STRA6)
- WNT5A (Wnt family member 5A)

Further genes annotated to more specific terms (13):
HEYL ADAMTS19 ZFPM2 BMP4 ID2 CITED2 NOTCH1 SLIT3 PROX1 ROBO2 SMAD7 NOG BMPR2
